Organism: Homo sapiens
Source: ChEA3 tissue library, adipose
Content: genes co-expressed with the factor in samples of this tissue

Co-expressed genes (300):
ZNF663P BRPF3 KIF3A IFT81 NALF1 CBX1 TSPYL2 SS18 ZNF175 KCTD1 HMGXB4 CDH3 ZC3H14 SPATS2 MED14 SEC61A2 ZNHIT6 RP5-981L23.2 EIF4G3 SMC3 TTC17 TLCD5 C9orf85 BCO2 NEO1
FNBP1L CFDP1 DNAJC10 B4GALT4 MYO5B NSRP1 WDR19 TPR FAM120B CEP290 NUCLEOLIN AC112229.1 GCNA FAM161A PRR3 FBXL7 ILDR2 ZC4H2 CCDC59 RTF1 PNN FXR1 HIF1AN DNAJC7 MORN4
RNF214 DDX27 SERBP1 PHAX LSAMP SBSPON AASS NASP C17orf75 ZNF599 ANKRD13C-DT CCDC174 GJA1 RBFOX2 TTC8 CYP2J2 TAX1BP1 NOL7 MPHOSPH8 DISP1 GJC1 ABI2 CECR2 CRMP1 ZNF840P
GOPC HYDIN HYDIN2 ALDH7A1 GPR173 FKBP5 MNS1 DDX46 MPHOSPH10 NEK9 PHC1P1 HEG1 TCEAL4 IL17RD BBS12 NKRF COPS7B SEC24B KLK11 DPY19L3 CHEK2 DLG5 GOLM1 PNMA2 ZNF134
KLK10 SGO2 PIP5K1A BCHE SMPD3 SPEF2 SEMA6D FUT8 CDADC1 NKAPD1 ANTXR1 LRRIQ1 ZNF639 GMEB1 ZNF454 BNC1 MATCAP2 ERC2 GABRB3 PLAGL1 NBR1 PACRGL MLLT10 NFE2L2 SUPT16H
COG6 BCL9 ZNF711 TCAF1 BRAP CHST9 SMARCA1 NCOA7 ZNF630 ZNF660 RIOK1 ZNF135 DLG2 METAP2 GMPS DGKB DNALI1 ZNF300 CSNK2A2 MTND5P23 HCN1 RPS6KB1 PRIMA1 HNRNPA1 MUC16
ARHGEF9 TBP RP11-157G21.2 THSD4 NCOA6 ZNF585B CGNL1 BRD8 UPK1B RABGAP1 RIMBP2 ZHX2 PABPC1L EIF3A ZKSCAN3 BICDL1 UTP14C DNAH8 AF111168.1 EMSY TBC1D8B CDK5RAP2 GOLGB1 GGNBP2 TMEM45A
SUCO MTND5P27 BCL2L15 ZNF667 TMEM131 IFT20 PTGIS EPS8L1 FLRT3 ZNF365 CH507-236L23.2 CH507-338C24.2 RP11-325O24.5 BLOC1S6 ANXA8L1 DDX25 SMTNL2 SULF1 MTND5P19 BCLAF1 FER1L4 RP11-722G7.1 CNOT4 TCEAL2 CSTF3
CLNK CYP4V2 ZDBF2 KIAA0753 CTD-2583A14.11 TPM1 ZNF532 RNF207 KRIT1 SMG7 ABI3BP TTLL7 DNAJC22 OGN RP11-231P20.2 CLDN1 MCFD2 ATL1 PHF21A PARP2 NOXRED1 DRC11 CLDN12 ANKRD30B SLC19A4P
LEO1 BNC2 SORBS2 FHOD3 ZIC1 STAU1 SRRM1 ZNF827 IGSF11 CDH17 CCDC81 CARNS1 ZNF41 ELMOD1 GOSR1 TENT4B RBM7 ZNF681 DCDC1 CCDC150 CGN HNRNPA3P8 CYP2B7P TMEM178B GPATCH8
ZNF677 CLDN16 RBBP6 ZEB1 CYP21A2 CMAHP RP11-624J6.2 SETD5 TJP1 ORC4 STK36 GSG1 RP11-1217F2.9 ARMCX2 SLC16A4 ZFAND5 FUBP1 MTCYBP16 NMNAT2 ADAMTSL3 ZNF470 SLC30A4 ERCC6 MATCAP1 SPATS2L
LYPD6 WDR17 TAF3 RP11-153I24.5 NUCB2 TMOD1 GLT8D2 KANSL3 C4orf36 LRRFIP1P1 ZNF737 ISG20L2 MPZL1 FUT9 OSR1 TMEM52B G3BP2 OR4A14P TOB1 GPATCH1 FAM153B SPC25 CFAP418 TFG XPO7

Transcription factor: ZNF334 (zinc finger protein 334)
